Set: NCI-H1781
Species: Homo sapiens
Database: Harmonizome dataset Sanger Dependency Map Cancer Cell Line Proteomics
Description: cell line derived from Non-Small Cell Lung Carcinoma Metastasis (Cell Model Passports, SIDM00754)
Link: https://cellmodelpassports.sanger.ac.uk/passports/SIDM00754
Set type: cell line
Association: gene-cell line associations by differential expression of genes across cell lines
Measurement: protein expression by mass spectrometry

Higher abundance (97):
- CYB5A (cytochrome b5 type A)
- EML4 (EMAP like 4)
- MTND2P3 (MT-ND2 pseudogene 3)
- CRIP1 (cysteine rich protein 1)
- UPF3B (UPF3B regulator of nonsense mediated mRNA decay)
- YTHDF1 (YTH N6-methyladenosine RNA binding protein F1)
- MAN2A1 (mannosidase alpha class 2A member 1)
- SGPL1 (sphingosine-1-phosphate lyase 1)
- TSPAN13 (tetraspanin 13)
- KDM1B (lysine demethylase 1B)
- S100A13 (S100 calcium binding protein A13)
- HSF1 (heat shock transcription factor 1)
- GOLM1 (golgi membrane protein 1)
- CCDC6 (coiled-coil domain containing 6)
- CYB5R1 (cytochrome b5 reductase 1)
- IRF2BPL (interferon regulatory factor 2 binding protein like)
- ACBD3 (acyl-CoA binding domain containing 3)
- TSC2 (TSC complex subunit 2)
- ADAR (adenosine deaminase RNA specific)
- CPS1 (carbamoyl-phosphate synthase 1)
- ALB (albumin)
- FAM177A1 (family with sequence similarity 177 member A1)
- CHMP1B (charged multivesicular body protein 1B)
- SHQ1 (SHQ1, H/ACA ribonucleoprotein assembly factor)
- VAPA (VAMP associated protein A)
- HMGB3 (high mobility group box 3)
- MIA2 (MIA SH3 domain ER export factor 2)
- CAMK2G (calcium/calmodulin dependent protein kinase II gamma)
- NPC2 (NPC intracellular cholesterol transporter 2)
- GGCT (gamma-glutamylcyclotransferase)
- PSME1 (proteasome activator subunit 1)
- CEACAM6 (CEA cell adhesion molecule 6)
- NEMF (nuclear export mediator factor)
- SCRIB (scribble planar cell polarity protein)
- FAT1 (FAT atypical cadherin 1)
- MIA3 (MIA SH3 domain ER export factor 3)
- CHRAC1 (chromatin accessibility complex subunit 1)
- CNPY2 (canopy FGF signaling regulator 2)
- PLD2 (phospholipase D2)
- EIF2AK2 (eukaryotic translation initiation factor 2 alpha kinase 2)
- SNRPC (small nuclear ribonucleoprotein polypeptide C)
- UBL4A (ubiquitin like 4A)
- CYP24A1 (cytochrome P450 family 24 subfamily A member 1)
- AASS (aminoadipate-semialdehyde synthase)
- PTK2 (protein tyrosine kinase 2)
- ACTR10 (actin related protein 10)
- CROCC (ciliary rootlet coiled-coil, rootletin)
- MANF (mesencephalic astrocyte derived neurotrophic factor)
- CFL2 (cofilin 2)
- PPIP5K2 (diphosphoinositol pentakisphosphate kinase 2)
- LOC101929615
- CALR (calreticulin)
- EEF1D (eukaryotic translation elongation factor 1 delta)
- LGALS3BP (galectin 3 binding protein)
- ZBTB48 (zinc finger and BTB domain containing 48)
- BCCIP (BRCA2 and CDKN1A interacting protein)
- MBIP (MAP3K12 binding inhibitory protein 1)
- NDUFAB1 (NADH:ubiquinone oxidoreductase subunit AB1)
- TSTD1 (thiosulfate sulfurtransferase like domain containing 1)
- TIMM9 (translocase of inner mitochondrial membrane 9)
- TTC4 (tetratricopeptide repeat domain 4)
- STX6 (syntaxin 6)
- HEBP2 (heme binding protein 2)
- LGMN (legumain)
- CDC42BPB (CDC42 binding protein kinase beta)
- CAST (calpastatin)
- AKAP1 (A-kinase anchoring protein 1)
- NUCKS1 (nuclear casein kinase and cyclin dependent kinase substrate 1)
- TSR1 (TSR1 ribosome maturation factor)
- AFF1 (ALF transcription elongation factor 1)
- ERP29 (endoplasmic reticulum protein 29)
- PHF6 (PHD finger protein 6)
- ADGRF5 (adhesion G protein-coupled receptor F5)
- ISG15 (ISG15 ubiquitin like modifier)
- CRIP2 (cysteine rich protein 2)
- SIDT1 (SID1 transmembrane family member 1)
- CLIC6 (CLIC family member 6)
- HDGF (heparin binding growth factor)
- PSAP (prosaposin)
- MYL6B (myosin light chain 6B)
- PDSS2 (decaprenyl diphosphate synthase subunit 2)
- UNG (uracil DNA glycosylase)
- LAMTOR5 (late endosomal/lysosomal adaptor, MAPK and MTOR activator 5)
- LAP3 (leucine aminopeptidase 3)
- RNF114 (ring finger protein 114)
- HMGN1 (high mobility group nucleosome binding domain 1)
- SEL1L (SEL1L adaptor subunit of SYVN1 ubiquitin ligase)
- IFIT3 (interferon induced protein with tetratricopeptide repeats 3)
- ENPP4 (ectonucleotide pyrophosphatase/phosphodiesterase 4)
- PRDX5 (peroxiredoxin 5)
- CRABP2 (cellular retinoic acid binding protein 2)
- PRR16 (proline rich 16)
- SRD5A3 (steroid 5 alpha-reductase 3)
- OAS3 (2'-5'-oligoadenylate synthetase 3)
- HOMER1 (homer scaffold protein 1)
- GSDMD (gasdermin D)
- C17orf75 (chromosome 17 open reading frame 75)

Lower abundance (100):
CPVL NUP188 MRTO4 MED20 CSNK1E SNRNP40 TRIM27 RPF1 ENTPD8 ARPIN VDAC3 SMU1 HEATR1 UTP20 POLR2H FBL NEDE RBM15 SCAF11 DPH5 LOC101929355 VPS33A NFATC2IP POLR2E NOP14
CDC42BPG GSK3A AKAP8 ZNF579 IGHVII-60-1 SUDS3 POLD2 UTP18 ZCCHC3 RPL18A PXDN RPL3 EXOSC4 SNRPD1 SMC5 EXOSC5 BYSL PRCP EMG1 OPA3 EXOSC2 DNTTIP2 DIS3 AK6 POLR3D
RAB8A EXOSC10 SMC6 ALG1 PDE10A ALG2 NIP7 IMP3 NOP58 SPCS3 INTS5 OSBPL11 KIF7 SF3B3 TP53BP2 GLA LDAH PES1 CLIP2 USP7 BICD2 SEC61G LOC105373349 NUP35 POLR1A
NUP160 H6PD SFXN1 MAN2B2 NUP93 ABT1 MED6 NMRK2 RPL27 RRP36 PPP2R2A EFTUD2 TRA2B PNMA1 NIF3L1 POLR1E RRP7A RPS6KA4 WWP2 POLA1 NUP54 RPL15 RRP9 SHOC2 ARHGAP21
